Prostatic Intraepithelial Neoplasia
Homo sapiens, Harmonizome dataset CTD Gene-Disease Associations

A neoplastic proliferation of the epithelial cells that line the acini and the ducts of the prostate gland. The neoplastic epithelial cells are confined within the acini and the ducts and they do not invade the surrounding prostatic stroma. Morphologically, it is classified as low or high grade.. noninvasive prostate duct lesions that affect smaller caliber ducts (Experimental Factor Ontology, EFO_0002621)

Link: http://ctdbase.org/detail.go?type=disease&acc=MESH:D019048
Set type: disease
Association: gene-disease associations by manual literature curation
Measurement: association by literature curation

Genes (40):
- CDKN1B (cyclin dependent kinase inhibitor 1B)
- GSTP1 (glutathione S-transferase pi 1)
- PTEN (phosphatase and tensin homolog)
- MT2A (metallothionein 2A)
- ESR2 (estrogen receptor 2)
- ESR1 (estrogen receptor 1)
- DNMT1 (DNA methyltransferase 1)
- AR (androgen receptor)
- TOP2B (DNA topoisomerase II beta)
- TP63 (tumor protein p63)
- PIM1 (Pim-1 proto-oncogene, serine/threonine kinase)
- CDH1 (cadherin 1)
- IGFBP2 (insulin like growth factor binding protein 2)
- INSR (insulin receptor)
- CAB39L (calcium binding protein 39 like)
- TFCP2L1 (transcription factor CP2 like 1)
- CD81 (CD81 molecule)
- S100A9 (S100 calcium binding protein A9)
- PIK3R1 (phosphoinositide-3-kinase regulatory subunit 1)
- LIN7A (lin-7 cell polarity scaffold A)
- CA2 (carbonic anhydrase 2)
- ARPC1B (actin related protein 2/3 complex subunit 1B)
- GPX2 (glutathione peroxidase 2)
- RHOA (ras homolog family member A)
- PRKAR2B (protein kinase cAMP-dependent type II regulatory subunit beta)
- GH1 (growth hormone 1)
- FOXA1 (forkhead box A1)
- LCN2 (lipocalin 2)
- LUM (lumican)
- SLC41A1 (solute carrier family 41 member 1)
- ACTG2 (actin gamma 2, smooth muscle)
- FBXO5 (F-box protein 5)
- KRT5 (keratin 5)
- MCAM (melanoma cell adhesion molecule)
- IGF1R (insulin like growth factor 1 receptor)
- COL5A1 (collagen type V alpha 1 chain)
- SERPINE2 (serpin family E member 2)
- TEKT1 (tektin 1)
- CPXM2 (carboxypeptidase X, M14 family member 2)
- IAH1 (isoamyl acetate hydrolyzing esterase 1 (putative))
